Organism: Canis lupus familiaris
Source: Gene Ontology annotations
Aspect: biological process
Evidence codes: IEA electronic annotation; ISS sequence or structural similarity

Genes annotated directly (1):
- KLRD1 (killer cell lectin like receptor D1): involved in, IEA; ISS

Genes annotated directly: involved in, IEA (4):
ARRB2, INPP5D, NECTIN2, TIGIT

Further genes annotated to more specific terms (2):
- HAVCR2 (hepatitis A virus cellular receptor 2)
- TGFB1 (transforming growth factor beta 1)

GO term: negative regulation of natural killer cell mediated cytotoxicity
Any process that stops, prevents, or reduces the rate of natural killer mediated cytotoxicity.
Identifier: GO:0045953
Synonyms: down regulation of natural killer cell mediated cytotoxicity; down-regulation of natural killer cell mediated cytotoxicity; downregulation of natural killer cell mediated cytotoxicity; negative regulation of natural killer cell mediated cell death; negative regulation of natural killer cell mediated cell killing; negative regulation of NK cell mediated cell death
Parent terms: is a negative regulation of leukocyte mediated cytotoxicity; is a negative regulation of natural killer cell mediated immunity; is a regulation of natural killer cell mediated cytotoxicity
Regulates: negatively regulates natural killer cell mediated cytotoxicity
Child terms with annotated genes: negative regulation of natural killer cell mediated cytotoxicity directed against tumor cell target (2)
